# MAFK (MAF bZIP transcription factor K)

Organism: Homo sapiens
Source: ChEA3, ReMap ChIP-seq library
Content: genes near the strongest ChIP-seq peaks of the factor, merged over experiments

Putative targets (1453):
MIR5188, UBC, RNU6-927P, DLGAP1-AS2, DUSP1, SNORD17, DLGAP1-AS1, MGME1, SNX5, LINC01303, H2BC3, H2AC4, IRF2BP2, SNORD118, H3C2, TMEM107, H3C3, LINC00572, YWHAG, BORCS6, VAMP2, H4C2, PER1, LRP11, GADD45A,
TRIB3, NEAT1, NQO2, LINC01011, RNU6-384P, CD248, MALAT1, LINC00184, HM13-AS1, HS1BP3-IT1, MIR145, TRAPPC9, DDIT4, AMPD3, H1-2, MIR6883, DDIT4-AS1, H4C1, LINC00544, SLC2A1, SLC2A1-DT, GAPDH, LINC01348, ID1, ANXA2,
CYP4B1, MKLN1, LINC-PINT, NDFIP1, MIR143, ZNF217, LINC01714, BMP6, H3C1, ADAM9, TM2D2, H2BC13, H2AC13, RNU6-450P, VEZT, H4C16, MIR21, FTL, H3C10, FGD6, SIRT7, SCARB1, MIR3193, AURKB, H4C8,
ADM, RNU1-7P, H2AJ, SLC7A11, CYREN, MAFG, MILIP, CASC19, HM13, KLF6, MIR612, CLTC, ZFP36, IL1R1, FOS, TM4SF1, TM4SF1-AS1, TK2, CKLF, CKLF-CMTM1, MIR645, IL1A, RHEB, CMPK1, H1-1,
CYB561, MIR4530, H2AC14, TBC1D22A, H2BC14, HEATR5A, LINC02212, ZP3, RIN1, ZMYND8, PLEKHG2, PCYT2, STC2, MAP3K1, CDC42EP2, AP5S1, STK40, LINC02331, LINC00963, RAPGEF3, OSBPL3, BAX, MSANTD3, ARHGAP35, DNAJB1,
MIR639, RNU2-51P, COX16, FEM1B, IRF2BPL, LINC02213, NAA25, NUP153, PTEN, LINC01730, KLLN, LIVAR, PXN-AS1, RPLP0, UBE2O, KRT10, ABALON, CMTM1, AANAT, CMBL, MIR3163, ZNF3, ATAD1, RNU7-23P, LINC01094,
FOXO3, GNPDA1, EIF5A2, RNU7-195P, MGST3, MIR133A1HG, LINC01909, PREX1, ATF3, CRADD, LINC00324, STIL, NPB, ANKRD40, KRT10-AS1, PTRH2, RBCK1, LASP1, RN7SL251P, SNORA79, FAM120AOS, MIR1-2, VMP1, ENO1-AS1, MED29,
ANXA2R, STAT1, SLC16A3, KRAS, PAF1, CILK1, BHLHE40-AS1, ENO1, ANKRD33B, RNF215, BMF-AS1, LINC01629, ZFAND2A, MIR1825, RNU6-564P, NRSN2-AS1, DNAJB12, MTFP1, FAM120A, GLB1L, STK16, COPS6, TUBA4B, HMOX1, RNU7-169P,
BHLHE40, MIR6787, ZNF143, CCDC57, DLEU1-AS1, GPSM3, BCL2L1, MIR6728, CDK6, DCAF11, PTGER2, MIR557, BACH1, LINC00189, EGLN3, SPTSSA, NRL, RN7SKP259, LINC01484, MIR3161, LINC01010, MIR4470, ZNF335, NRSN2, ASPH,
RNU4ATAC, RN7SL328P, MIR133A1, SLC7A7, MRPL52, RN7SKP249, RNA5SP341, RNA5SP204, MIR25, MIR93, ZBTB7B, SACK1C, MIR106B, SLC4A1AP, PLEKHH3, DLEU2, SUPT7L, ATP5MC1, GPD2, LINC02288, OR8K5, LENEP, PGD, ASB16-AS1, IDH1-AS1,
RAP2B, PLEKHA2, TMUB2, KCNH8, SNTB2, SACK1E, MIR324, H4C11, SMC3, PSAP, LINC02912, CMTM2, DLG4, PBX2, SRXN1, RTN4RL2, GTF2A1, SHC1, CKS1B, IDH1, MIR4258, BFSP1, SBF2, PIKFYVE, KIAA0408,
SEC14L5, GASAL1, FLAD1, WDR81, PC, MIR22HG, MMP14, EXO1, ADI1, LYRM7, ABCC2, PES1, LSM10, BRMS1, ALYREF, TCN2, RNU6-1161P, DSTN, HINT1, LRRN2, SPHK2, SNORA71A, ARL6IP6, TMEM40, PRPF40A,
RPL18, VAPA, NEDD8-MDP1, RNU7-129P, GMPR2, NEDD8, STARD7, STARD7-AS1, LINC00671, VIM, LINC01485, RNU6-287P, PPL, RNA5SP200, ANAPC11, CARINH, HKDC1, TECR, SNORA71B, OR5J2, FOXN2, AP1G1, H2BC10, LINC01625, SH2D6,
GRHL3, FBXO9, VIM-AS1, SNORA71C, RNU6-304P, RIPOR1, SLC17A3, MIR22, G6PC1, OAT, CAPG, AGER, TMEM33, VPS53, BTN3A1, PF4V1, SELPLG, RNU6-1305P, TNFRSF1A, KRT39, RNU6-560P, RN7SL78P, ZKSCAN3, SKP2, ACADVL,
LMBRD2, CCND3, TAF8, FOSL1, AP1AR, ESR2, MIR4505, TCAIM, ZNF219, H3C8, VPS37A, NAA20, MIR7850, RN7SL494P, CNOT7, ABCC3, HACL1, TMEM151A, YIPF5, KCTD16, NUP160, HJV, ERCC1, CSTPP1, SSR3,
MIR6833, RN7SL329P, SPACA4, LINC02869, RNU6-22P, LSM4, RTN4, SPATA2, UBE2Z, ZNF367, AGPAT1, SLC6A9, RNF5, CXCL6, CDKN2C, AHCYL1, CNTNAP1, MIR6076, MLLT10, DYNC1H1, BTD, FOSB, RNA5SP450, LINC00243, CLN6,
AFG3L2, KRT40, P4HTM, SKIDA1, EPGN, ARMC5, UBAP1, LINC01832, DENND4A, ZSCAN31, PCK2, FAF1, PROC, NORAD, RN7SL391P, MAPK1IP1L, GAREM1, RNF145, SERPINB6, CEP20, DVL2, RBM45, RN7SL734P, RN7SL356P, MIR1293,
NHSL3, B4GAT1, SMAD3, ANKRD13C, RN7SL39P, ANKRD13C-DT, RNU6-1224P, SLC22A23, RNF157, PYCR1, RN7SL63P, EGLN3-AS1, ZNF184, RN7SL392P, HDHD3, DYNLRB2, PAWR, MIDN, RFFL, RNU6-1311P, APEX1, OSGEP, DNM1, MDP1, EEIG1,
COX14, CLN8, RAB10, IARS1, IGF2BP2, SFXN5, AP2M1, CCR10, MIR1205, TTC21B-AS1, RNVU1-6, ROPN1L, SNORA84, MIR3651, SPTAN1, ADAM23, ARHGEF12, TLCD2, CIZ1, LINC01132, TMEM253, IFIT3, RAB35, DYM, YIF1A,
MIDEAS, PIP4P1, MYL6B, MIR580, ARRDC3-AS1, ERVE-1, RHOF, RNA5SP277, UTRN, LINC01719, GSDMA, ASPM, POLR1E, TRAFD1, ARRDC3, PMAIP1, RAPGEF1, SNORA71D, NT5C2, TOP1, TPM1-AS, RNU4-27P, CHMP4A, MIR6131, PPIF,
SMG9, AHSG, ASB16, PYGO2, HOMER1, LINC01354, RNU6-213P, LINC01089, LUC7L3, NFE2L2, RNU6-942P, MIR1-1, AGPS, CDK5R2, SACK1C-AS1, TOX3, FLYWCH1, PRDX6, SRP54, GPR137B, TINF2, ALDOA, PRELID3A, PRDM1, MIR1302-5,
NDUFV2, RNU6-176P, SETD1B, SRP54-AS1, MIR4783, LINC00824, LINC01740, C18orf32, LURAP1L, MIR583, DUSP6, RN7SKP37, COL18A1, H2BC7, LINC01991, STAM, ITGB1, ATP5F1D, STAM-DT, SNHG17, H2AC7, EIF6, RNU6-993P, MIR1539, RPL23,
MIR133A2, RNU4-49P, UCHL1-DT, GCN1, NR1D2, INSIG2, ZNF516-DT, NAIF1, SLC25A25, RNU6-677P, C8orf58, MIR1252, ZNF516, H3C4, MIR34AHG, UCHL1, H4C4, CTIF, CITED2, C11orf68, BYSL, EDC4, RNU2-52P, TLCD3A, NFATC3,
MED20, SCARNA10, CAPN2, NFE2L3, SNORD12B, NKIRAS1, DRAP1, RNU6-1138P, PNKP, TBC1D22B, IER5, AKT1S1, DOHH, TBC1D17, SNORD12, TMEM245, MMADHC, COX20, SECTM1, NIBAN2, CCN2, PHF23, SNORA21, MIR3175, MIR6721,
SPEN, ABCB8, RNU2-60P, RNF114, MYPN, AP4M1, SNORD12C, CCDC9, ALDH1A2, PPP1R21, TMEM217, SZRD1, PIEZO1, FBXO42, H4C5, ROCK2, IKBKE, SCAND1, CRYGS, PDLIM2, LIPC-AS1, SLC25A37, GNA12, LINC01412, NAT9,
TBX6, KCNE4, ZNFX1, SLC38A12, POFUT1, MCM7, VTRNA1-1, VTRNA1-2, RPS6KC1, BCL2A1, ZFAS1, DNAJC2, PLAGL2, RN7SKP69, AEN, TAX1BP1, RNU4-6P, SVIL, LINC02694, ABCF3, ATG9B, MYL4, MYL6, TUBB, ST14,
BCL2L11, MRPL24, MIR4750, PYGL, ANKZF1, IGLV2-23, RN7SKP256, IGLV3-25, ATG9A, TOMM5, VAPB, MYADML2, MSANTD3-TMEFF1, TOMM6, BTN2A2, KRTAP3-3, GLRX5, CDS2, METTL27, PSMC2, FRK, LINC02442, PCNA, SCARNA13, HES7,
MIR4645, LRRC3C, SNAP25, SCRT2, PHF20L1, LINC01923, CDC42BPA, LINC00861, RNU7-55P, MIR200CHG, RN7SL513P, H4C12, ALAD, CRMA, TGFBI, ACOXL-AS1, MIR200C, LOXL1, MDC1, TNPO1, LINC01271, SNORA21B, GPD1, TBCCD1, ZBTB38,
PBXIP1, RN7SL346P, PPP4C, ZNF710-AS1, MIR141, RNU6-1238P, IER5L, MYLK4, SLC39A13, MIR6769B, NUMBL, CBARP, CCDC88B, FRS3, ITGB1-DT, RN7SKP193, SNHG10, RNU7-38P, CERK, IFFO1, PCBP1, SNORD58C, EXTL3-AS1, INF2, RNF24,
RN7SL672P, SIK3, RBM27, LINC01891, HTATIP2, CKAP2L, LOXL1-AS1, B4GALT1-AS1, FZR1, LINC01852, SCARNA12, PPM1N, ZFAND5, PITHD1, PCYT1A, KIF18B, WBP11, LINC02015, MAP3K8, PTP4A2, ATP13A3-DT, C12orf60, ELOA-AS1, CST3, MIR1-1HG,
RN7SL353P, TAF11, MAPRE3, GABARAP, IGLV3-22, RTRAF, RNA5SP218, MPRIP, DNAJB11, MANBA, SHF, RN7SL470P, LINC02570, MARK3, BNIP2, B4GALT1, MIR29B1, MIR6783, WBP2, PRDX5, TRMT112, DDX59, ATXN7L3, ANKS1A, LINC01220,
YPEL3, PSMD3, CNBD2, LINC02042, LINC00556, CCAR2, PHB2, EMG1, RN7SL371P, TTBK1, TMEM143, MIR378G, COL18A1-AS2, OSER1, CDT1, BCL3, ABLIM3, OSER1-DT, MIR3128, SYNGR4, MIR4491, RHOB, GARIN4, BTN3A3, CDV3,
ANTXR1, CMIP, TYRP1, ARHGAP17, COX7A2, RNY4P34, ABCC1, PCIF1, BACH2, CHD2, SLC31A2, DDX56, LHFPL2, SYNJ2-IT1, MIR7155, FITM1, CLIP2, TRIM44, RNU6-252P, IER3, AP2S1, RN7SL332P, ERCC4, HAL, KLHL33,
MIR4710, TRIM55, TMEM65, VAMP4, IER3-AS1, ERMP1, TMEM37, CCDC86, FLOT1, EGFL8, CLCF1, TMED4, KCTD20, PXT1, LITATS1, RNU6-1255P, MIR29A, ZC3H12A, SESN2, RBM20, CNBP, ALDH1L1, GAL, HTRA4, CSNK1D,
GLRX2, LAMB1, LINC00608, H2BC8, RN7SL244P, DEPTOR, RBMS3-AS2, TMEM140, SLC2A8, RN7SL862P, INAFM1, SHE, CP, COL4A2, LNCTAM34A, ADD3-AS1, TDRD10, SOS1-IT1, IGLV6-57, H2AC8, OGDH, MYO9B, ASAP2, BNC2-AS1, HAUS8,
DNPH1, SMPDL3A, SLC39A8, ST3GAL5, TCIM, GDF15, BBLN, RNY3P15, TLX2, TUFT1, CAPN7, ELK3, VTRNA1-3, SCN9A, BCL10, RN7SL200P, NME1, ST3GAL5-AS1, RBM24, NME1-NME2, LXN, CDC50A, QTMAN, PNP, MGARP,
ARL4D, ODF1, MIR4735, RN7SKP292, AUP1, MRPL48, SNORD58A, RAB5IF, PLEKHG6, F2RL1, CTSB, DHDH, GAB2, DYNLT4, HTRA2, CIRBP, BTBD19, LINC00910, LINC01814, PGPEP1, RNU6-195P, HNRNPC, RNU6-1137P, PDHB, SSC4D,
RNU6-667P, MED13, MIR6811, MRPL35, RNU7-171P, TGFB2-OT1, ICE1, HEXB, SHOX2, YDJC, COL4A1, ARHGAP18, HIVEP1, RNA5SP40, ADORA3, SLIT2-IT1, NEFH, BBC3, FTX, BMF, CCDC116, WDR6, TSSK4, RNU7-28P, CCDC142,
RSRC1, LINC02227, APRT, KMT2D, ADSS1, ENC1, CAMK2G, CCDC85B, SIVA1, TTC31, PCGF1, SNHG11, PTGR2, SNORD58B, CXXC5-AS1, RNU2-4P, DQX1, SDF2L1, CSF1, APBB2, KPNB1, VCP, ISG20L2, CAND1, AGRP,
ATL3, RN7SL174P, PIP4P2, PGS1, TRIM67, LURAP1L-AS1, CLEC19A, ATXN1, ZNF304, MIR548A1, MIR554, MIR4487, CCNH, PLK3, ANXA4, CTSD, RNU6-1003P, RNU6-470P, GJB2, SEMA4B, NRARP, PLA2G4A, METTL25B, TTC23L, RN7SL668P,
MARCHF10, ATP6V0D1, PRCC, MIR4638, LBX2-AS1, TRIM41, MIR760, PUM3, RNF216-IT1, NRXN1, RAB1A, ITGAE, LBX2, ABT1, PMVK, PPP2R2A, LINC00862, ZCWPW1, LOXL3, BCAR3, SMIM15, TTC21B, AMN1, GZMK, SPAG6,
ZNF843, MEPCE, KRT28, TLCD3B, CAV1, BEND7, MIR4720, C9orf43, LYPLA2, RBBP7, MIR7843, STX6, RFPL1S, BTN3A2, TPM1, CCDC80, MAP3K14, STXBP5-AS1, PRICKLE4, TMX1, IGF2BP3, MYH9, BRD2, LINC01270, INTS10,
AP4B1, DST, TRIM69, HLA-DMA, DCLRE1B, RPL17-C18orf32, SMIM15-AS1, MIR5006, TLCD5, TENT5B, EMC4, POLE3, BEND6, SNORA71E, TMEM71, TUBG2, SLC48A1, LINC00698, TUBA4A, RPL17, RNU6-194P, STXBP5, HDC, CXXC5, RNU6-1200P,
PPP1R35, RNU6-487P, GRPEL2-AS1, SMIM24, TBC1D10C, TEX19, RMI1, HNRNPK, LINC01829, PCYOX1L, ID3, GJA3, MIR6509, NR2E3, FIBP, ADGRF3, METTL15, TNRC18, KIF18A, KDM3A, TGFB1I1, ETS2, GMFB, PANX3, H2BC4,
LINC00886, RN7SL284P, LTBP1, SLC43A3, CHMP1B, RNU6-1116P, MIR365A, H2AC6, PDC, ACTB, MIR4676, ALOXE3, MEGF9, SCYL3, UNC13D, GEN1, TPMT, MIR7-2, NDRG4, LINC01476, KDM1B, NR1H3, DCAF6, DNAJB2, PLAU,
AKIRIN2, AURKA, CSTF1, ITPKC, RANBP3, MIR620, RNASE4, PSME1, DOK1, RN7SL236P, TEAD1, ABCB6, FBXO31, MAFF, MIR6732, ANG, ESM1, MAP1LC3B2, CLCN3, NEK1, PXK, MAP3K2, NRP1, ST7-AS2, CORO1C,
ADAR, TBC1D14, MRPL53, PCBP1-AS1, IGLV3-21, MIR374A, PPCDC, PRICKLE2-AS3, BNIP3, TRIO, PAX8-AS1, MIR545, INTS5, APOC1, EPN2-AS1, ACP2, GSE1, PLD1, FANCG, SNORA60, C11orf86, MR1, ARL4A, LINC02008, LINC00479,
CHMP1B-AS1, CH25H, NCOA7-AS1, LBR, GCLC, PARP1, SEC24A, COQ8B, MIR3190, LINC01589, LAMA5, RPL15, MPC2, PSME3IP1, RSPRY1, SMYD2, KRTAP3-2, LINC00173, MIR3140, PEX26, RHEBL1, MIR4259, JAG1, PITPNA, PRAG1,
AFTPH, LINC01433, RNU7-81P, BICD1, CFAP45, JADE2, LINC01151, LINC02324, SOX18, YBEY, JPT2, KRT15, CGRRF1, LINC00112, MCM3AP, LARS1, RAB7B, RNU6-1068P, LINC00908, TCEA2, SNX27, ISG20, ADRB2, G3BP1, RN7SKP241,
CYRIB, TES, EIF4B, PSMC3, TTC1, RN7SL408P, RN7SKP133, POC5, RNU6-952P, SAR1B, MIR193B, ATOX1, OCSTAMP, SNORA14A, ITPRID2, LINC01816, RNU6-680P, KIF3C, PURPL, RESF1, CIMAP2, MIR6510, RNF135, MIR1296, BHLHE22,
CREBBP, ESYT2, BIRC3, CHPF2, LNX1-AS1, RN7SL541P, NABP1, TXNIP, IL12A-AS1, SRP14-DT, RPS16, RN7SL87P, CARMN, SRP14, FAM9B, LINC01711, PKM, GSG1, C3orf80, MIR4527, OTOGL, CFAP54, MIR301B, TXNDC11, MIR1208,
DBP, ELL2, EIF2AK3, NHERF1, TBK1, ANO6, RNA5SP270, ZNF547, SERPINB9P1, MIR3615, IDH2, RHOBTB3, FARP2, IGF1, TRAPPC2B, PDLIM1, MIR130B, LBHD1, TNS3, CHD6, DDB2, COTL1, GANAB, RNU6-946P, ILRUN,
SUPT5H, NME2, RNA5SP328, NRN1L, BTG2, IDH2-DT, ESYT1, CRYBA1, H3C6, BTG2-DT, TOR4A, LINC00297, SERPINB1, ZC3H10, ROPN1L-AS1, MIR3681HG, E2F2, COL16A1, LARGE1, WDFY1, RNU6-792P, FAM174B, VLDLR, TJP2, BANP,
NYNRIN, MIR3189, ZNF821, UQCC3, GPR52, DYTN, SLCO4A1, RN7SL644P, APBB1IP, EFHC1, EIF1, TRNP1, ZFPM2-AS1, RPP14, HTD2, LINC01910, EML3, ALDH9A1, ZBTB5, TNFRSF8, CSNK1A1, PDXK, OTOR, RNA5SP245, KRT19,
CDC73, DHFR2, RNU6-47P, CTTN, MIR8085, NSUN3, RNA5SP337, HSF2BP, SLC2A2, RRP1B, RN7SL502P, ZBTB35, GLRX, MIR31HG, RNY4P7, CREB3L2, CAPS2, GLIPR1L2, ERGIC1, ARHGEF37, HSPE1, KCNMA1-AS2, ATP5IF1, LIFR-AS1, TMEM212,
MAN1A1, DYRK3, LDHA, PLA2G4E-AS1, MIR5194, CEP120, RUFY3, SULT1A2, IGLV11-55, EHD4, KCNN4, DCP2, MBNL1, CIAO2A, PHLDA2, SNX1, MIR6088, HSPE1-MOB4, LINC00330, SPMAP1, RNU7-143P, FGF11, JDP2, IMMT, BOD1,
SEC24D, LINC00929, RNU6-169P, IRF6, TMEM230, PRDX1, MYG1, IKBKE-AS1, ZNF79, AKR1D1, CDC27, TMEM18, TTC22, FRAT1, GLS, RN7SL566P, CACNA2D2, SACK1G, FAM114A2, MFAP3, ZMAT2, PTPN6, VLDLR-AS1, MRPS23, MIR3650,
MIR6782, MIR3159, SERPINA3, SDCCAG8, IGFBP4, MYOZ2, SLC16A5, ERP44, RNA5SP68, RNU6-1025P, SPPL2A, MIR671, ADD2, FHIP2A, SMARCD1, SPSB1, MDS2, RNU6-784P, HAPSTR1, OGT, PPP1R3E, KIAA0319, GSN-AS1, ROM1, GDPD3,
RNU7-181P, INVS, PPP4R4
